Transcription factor: ZNF366 (zinc finger protein 366)
Species: Homo sapiens
Database: ChEA3 tissue library, muscle
Content: genes co-expressed with the factor in samples of this tissue

Co-expressed genes (300):
KLHL33, CEP85, NOS1, CACNA1S, KBTBD12, NT5C1A, FEM1A, DOP1B, SCN4A, RYR1, GIMAP8, COQ8A, PARVB, GIMAP6, PCBD2, CAND2, ANK1, AKAP1, ALDH1L1, ZNF423, NOTCH4, TACC2, PKD1L1, PRKCQ, PYGM,
PLA2G4C, FSD2, PIK3C2B, TRIM72, CECR2, DAPK2, C10orf71, CIPC, TCAP, MYPN, GPR157, FYCO1, PFKFB1, MAPT, ATP1A2, MTMR3, KCNJ11, RPL3L, FBXO40, DIPK2B, RAPGEF3, OBSCN, ZBTB18, LRRC30, TMCC1,
KIF1C, NEURL1, ARHGEF10L, CLCN1, ASB14, LMOD3, MYOM2, HOMER2, TRAPPC9, ATP2B2, BIN1, CASQ1, PACSIN3, FHIP1A, MMRN2, ART1, KALRN, LIMCH1, GIMAP1, RNF144B, VSIG10, PLCD4, SFMBT1, EEF2K, CAMK2A,
NRAP, LRRC2, NDUFS1, EEPD1, RGS9BP, MAPK12, TCEA3, SLC36A2, KCNA7, MYBPC2, KANSL3, ASB10, SMARCA2, THRB, SEMA6C, PADI2, VWF, ATP2A1, PFKM, NEU3, STYXL2, TXLNB, TRIM54, SRL, PRKN,
CAMK2B, CPEB3, PGM1, TRAK1, OGDH, STIMATE-MUSTN1, RXRA, HSPA2, RILPL1, SATB1, CEP68, KLHL31, CDH23, SHE, MYADML2, ACSS2, ZNF41, CLIC5, RPP14, FLII, PHKG1, DEPTOR, ANKRD23, PTPRB, MYO18A,
TRDN, IKBKB, CACNA2D3, ADCY2, TADA2B, TBX15, OTUD7B, PROB1, ADSS1, BCL2, PPARA, PTPN3, SLC27A1, RET, ICAM2, GPD1, WI2-1896O14.1, USP13, VWA8, KCNS3, STIM1, TNRC6C, UBE2D4, ARHGEF15, C2orf68,
MYOZ1, RGMA, MYOT, ANKRD39, NXPE3, SMTNL2, LMOD2, CLCN4, RP11-766F14.2, TRIM7, MYBPC1, PERM1, TSPYL1, APOBEC2, MYOZ3, STAT5B, MIEF2, RASGRP3, SVIL, USP19, PPIP5K1, ANKRD40, IPO13, ENO3, SGCG,
ASB16, C1orf21, ZYG11B, RORC, EZH1, P2RY2, SIRT5, TNNT1, MAVS, LDHD, CASTOR2, SEMA4D, CRY2, MCF2L, TENT5C, EEF1A2, CAMK2G, PEBP4, UBAP1L, STAG3L3, TMEM38A, EPM2A, SYNPO, TBC1D4, ASB11,
PGAM2, LONRF2, CD300LG, ZNF592, RNF123, CLUH, UBAC1, MBP, RPUSD4, CPT1B, KCNJ12, UBE3B, AGPAT3, KCNT1, TMOD4, SNRNP35, GYS1, NR3C2, EMCN, COQ7, HJV, MLYCD, DTNA, URGCP, PLPP7,
TRMT2B, ZNF710, MTUS1, CLEC14A, GIMAP4, CACNB1, ASB8, SBK1, PRKAR2A, GRIP2, DGLUCY, KIF1B, SLC2A5, DIS3L, RASA4, CNNM4, NOP9, SPTB, TNNT3, ZXDC, PDE4DIP, CIROZ, IDH2, SPEG, SLC9A2,
TNNI2, LRRC14B, AMPD1, LYRM7, RNF157, MIA2, CHCHD3, ZBTB47, MSS51, MYLK2, HMCN2, TPM3, CASTOR3P, GUCD1, PER2, MYORG, DCAF6, BTNL9, MYH2, TMEM266, GTF2IRD2B, F8, ESR1, ACHE, PPP1R3C,
ADCY4, SLC47A1, JPH1, SMTNL1, TTLL11, ALDH5A1, FXR1, MTMR10, SLC2A4, CARD8, PACS2, GIMAP5, CD38, FAF1, CYTH1, CARNS1, ECHDC2, ZFP3, HHATL, ARHGEF6, CUL4A, DGKZ, EPHB1, CKMT2, GIMAP7
